ATRIOVENTRICULAR CANAL DEFECT
Homo sapiens, DisGeNET, all sources

UMLS: C1389016
Class: Anatomical Abnormality

Score 0.3 or more (3):
GATA4, GATA6, GJA1

Score 0.1 to 0.3 (26):
- CRELD1 (CRELD disulfide isomerase 1)
- TBX5 (T-box transcription factor 5)
- DHCR7 (7-dehydrocholesterol reductase)
- NR2F2 (nuclear receptor subfamily 2 group F member 2)
- EVC (EvC ciliary complex subunit 1)
- PTPN11 (protein tyrosine phosphatase non-receptor type 11)
- EVC2 (EvC ciliary complex subunit 2)
- ACVR2B (activin A receptor type 2B)
- BRAF (B-Raf proto-oncogene, serine/threonine kinase)
- FANCB (FA complementation group B)
- FOXF1 (forkhead box F1)
- FLNA (filamin A)
- GLI1 (GLI family zinc finger 1)
- GLI3 (GLI family zinc finger 3)
- NEK1 (NIMA related kinase 1)
- RAF1 (Raf-1 proto-oncogene, serine/threonine kinase)
- MAP3K7 (mitogen-activated protein kinase kinase kinase 7)
- ZIC3 (Zic family zinc finger 3)
- LONP1 (lon peptidase 1, mitochondrial)
- WASHC5 (WASH complex subunit 5)
- KAT6B (lysine acetyltransferase 6B)
- CCDC22 (CCC complex scaffolding subunit CCDC22)
- DYNC2LI1 (dynein cytoplasmic 2 light intermediate chain 1)
- CFC1 (cryptic, EGF-CFC family member 1)
- MMP21 (matrix metallopeptidase 21)
- CEP120 (centrosomal protein 120)

Score below 0.1, mostly text-mined (26):
- NKX2-5 (NK2 homeobox 5)
- CHD7 (chromodomain helicase DNA binding protein 7)
- BMPR1A (bone morphogenetic protein receptor type 1A)
- EGF (epidermal growth factor)
- AVSD1 (atrioventricular septal defect 1)
- HEY2 (hes related family bHLH transcription factor with YRPW motif 2)
- ACVR1 (activin A receptor type 1)
- ACE (angiotensin I converting enzyme)
- FOXF2 (forkhead box F2)
- GDF1 (growth differentiation factor 1)
- IL1B (interleukin 1 beta)
- MDM4 (MDM4 regulator of p53)
- MTR (5-methyltetrahydrofolate-homocysteine methyltransferase)
- NFATC1 (nuclear factor of activated T cells 1)
- SLC19A1 (solute carrier family 19 member 1)
- TBX1 (T-box transcription factor 1)
- VEGFA (vascular endothelial growth factor A)
- IFT88 (intraflagellar transport 88)
- IFT27 (intraflagellar transport 27)
- AUTS2 (activator of transcription and developmental regulator AUTS2)
- FOXP1 (forkhead box P1)
- MKS1 (MKS transition zone complex subunit 1)
- CHDH (choline dehydrogenase)
- SHF (Src homology 2 domain containing F)
- TAMM41 (TAM41 mitochondrial translocator assembly and maintenance homolog)
- NEXMIF (neurite extension and migration factor)
